# Lymphoproliferative Syndrome 3

Organism: Rattus norvegicus
Source: Rat Genome Database disease ontology annotations
Evidence codes: ISO sequence orthology

Genes annotated directly (1):
- Cd70 (Cd70 molecule): ISO from OMIM; ISO from ClinVar PMID:25741868

Identifier: DOID:9009027
Synonyms: CD70 deficiency; CD70-RELATED CONDITION; LPFS3
Parent terms: is a lymphoproliferative syndrome
